Phenotype: EBV encephalitis
Species: Homo sapiens
Database: Human Phenotype Ontology gene annotations
Description: Inflammation of the brain related to infection by Epstein-Barr virus.
Identifier: HP:0033509
Synonyms: Epstein-Barr virus encephalitis
Parent terms: is a Viral encephalitis

Genes with this phenotype in their diseases (1):
- CD27 (CD27 molecule): lymphoproliferative syndrome 2 (OMIM:615122, 1/7)
